# ventral spinal cord development

Organism: Gallus gallus
Source: Gene Ontology annotations
Aspect: biological process
Evidence codes: IBA biological aspect of ancestor; IEA electronic annotation; IEP expression pattern

The process whose specific outcome is the progression of the ventral region of the spinal cord over time, from its formation to the mature structure. The neurons of the ventral region of the mature spinal cord participate in motor output.

Genes annotated directly (8):
- FOXP1 (forkhead box P1): involved in, IEP PMID:20711475
- LRP8 (LDL receptor related protein 8): involved in, IEP PMID:20711475; IBA; IEA
- DAB1 (DAB1, reelin adaptor protein): involved in, IEA
- RELN (reelin): involved in, IEP PMID:20711475; IEA
- LHX1 (LIM homeobox 1): involved in, IEP PMID:20711475; IEA
- VSTM5 (V-set and transmembrane domain containing 5): involved in, IEA
- VLDLR (very low density lipoprotein receptor): involved in, IEP PMID:20711475; IEA
- PAX6 (paired box 6): involved in, IEA

Further genes annotated to more specific terms (9):
ASCL1, FOXN4, LHX9, DLL4, MNX1, ALDH1A2, TBX20, MNR2, LMO4

Identifier: GO:0021517
Parent terms: is a animal gross anatomical part developmental process; part of spinal cord development
Child terms with annotated genes: ventral spinal cord interneuron differentiation (3); spinal cord motor neuron differentiation (7)
